microRNA set: sarcomere
Species: Homo sapiens
Database: miEAA, miRPathDB GO Cellular component mature

microRNAs (3):
hsa-miR-1-3p hsa-miR-3162-3p hsa-miR-3978
